Set: BRCC3
Species: Homo sapiens
Database: Harmonizome dataset NURSA Protein-Protein Interactions
Description: BRCA1/BRCA2-containing complex, subunit 3. This gene encodes a subunit of the BRCA1-BRCA2-containing complex (BRCC), which is an E3 ubiquitin ligase. This complex plays a role in the DNA damage response, where it is responsible for the stable accumulation of BRCA1 at DNA break sites. The component encoded by this gene can specifically cleave Lys 63-linked polyubiquitin chains, and it regulates the abundance of these polyubiquitin chains in chromatin. The loss of this gene results in abnormal angiogenesis and is associated with syndromic moyamoya, a cerebrovascular angiopathy. Alternative splicing results in multiple transcript variants. A related pseudogene has been identified on chromosome 5. [provided by RefSeq, Jun 2011] (NCBI Entrez Gene Database, 79184)
Link: http://www.ncbi.nlm.nih.gov/gene/79184
Set type: interacting protein
Association: protein-protein associations by co-occurrence of proteins in complexes recovered using IP-MS
Measurement: protein complex by immuno-precipitation followed by mass spectrometry

Genes (12):
BABAM1, BABAM2, ABRAXAS1, UIMC1, ABRAXAS2, NFYA, SERPINA10, PICK1, ZBTB11, CFAP61, H2AC14, TJP2
